# congenital myopathy 6

Organism: Caenorhabditis elegans
Source: Alliance of Genome Resources disease annotations
Evidence codes: IEA electronic annotation

A congenital myopathy that is characterized by childhood onset of congenital joint contractures, external ophthalmoplegia, and proximal muscle weakness, and that has material basis in heterozygous, compound heterozygous, or homozygous mutation in the gene encoding myosin heavy chain IIa ( (MYHC2A or MYH2) on chromosome 17p13.

Associated genes (5):
- myo-1 (Myosin-1): implicated via orthology, IEA based on MYH2 (Hsa), Mhc (Dme)
- myo-2 (Myosin-2): implicated via orthology, IEA based on MYH2 (Hsa), Mhc (Dme)
- myo-3 (Myosin-3): implicated via orthology, IEA based on Mhc (Dme)
- myo-5 (MYOsin heavy chain structural genes): implicated via orthology, IEA based on MYH2 (Hsa), Mhc (Dme)
- unc-54 (Myosin-4): implicated via orthology, IEA based on MYH2 (Hsa), Mhc (Dme)

Identifier: DOID:0080719
Synonyms: CMYO6; CMYP6; congenital myopathy 6 with ophthalmoplegia; hereditary inclusion body myopathy-joint contractures-ophthalmoplegia syndrome; IBM3; inclusion body myopathy 3
Parent terms: is a autosomal dominant disease; is a autosomal recessive disease; is a congenital myopathy; is a inclusion body myositis; is a ophthalmoplegia; is a Contracture
